XPO1
Homo sapiens, miEAA, NPInter mature

microRNAs (196):
hsa-miR-28-3p, hsa-miR-2053, hsa-miR-1271-3p, hsa-miR-190b-5p, hsa-miR-506-3p, hsa-miR-509-3p, hsa-miR-23c, hsa-miR-567, hsa-miR-3119, hsa-miR-106a-3p, hsa-miR-199b-5p, hsa-miR-548v, hsa-miR-92b-3p, hsa-miR-22-3p, hsa-miR-759, hsa-miR-26a-2-3p, hsa-miR-141-3p, hsa-miR-487b-3p, hsa-miR-93-3p, hsa-miR-1301-3p, hsa-miR-362-5p, hsa-miR-3681-3p, hsa-miR-302d-3p, hsa-miR-548n, hsa-miR-497-3p,
hsa-miR-4273, hsa-miR-96-5p, hsa-miR-3148, hsa-miR-376b-3p, hsa-miR-379-3p, hsa-miR-224-3p, hsa-miR-330-3p, hsa-miR-543, hsa-miR-129-5p, hsa-miR-424-5p, hsa-miR-570-3p, hsa-miR-205-3p, hsa-miR-208b-3p, hsa-miR-19b-1-5p, hsa-miR-300, hsa-miR-520a-5p, hsa-miR-1184, hsa-miR-494-3p, hsa-miR-520e-3p, hsa-miR-3125, hsa-miR-562, hsa-miR-551b-3p, hsa-miR-575, hsa-miR-181b-3p, hsa-miR-519b-3p,
hsa-miR-526b-3p, hsa-miR-381-3p, hsa-miR-217-5p, hsa-miR-411-3p, hsa-miR-520a-3p, hsa-miR-520b-3p, hsa-miR-488-3p, hsa-miR-125a-3p, hsa-miR-571, hsa-miR-382-3p, hsa-miR-670-5p, hsa-miR-548g-3p, hsa-miR-130a-3p, hsa-miR-1261, hsa-miR-19b-2-5p, hsa-miR-519a-3p, hsa-miR-6088, hsa-miR-199a-3p, hsa-miR-603, hsa-miR-892a, hsa-miR-520d-5p, hsa-miR-374a-3p, hsa-miR-215-5p, hsa-miR-30d-3p, hsa-miR-199a-5p,
hsa-miR-200a-5p, hsa-miR-339-5p, hsa-miR-499a-3p, hsa-miR-3140-3p, hsa-miR-2052, hsa-miR-1304-5p, hsa-miR-374b-3p, hsa-miR-450a-1-3p, hsa-miR-367-3p, hsa-miR-1278, hsa-miR-548d-3p, hsa-miR-144-3p, hsa-miR-302e, hsa-miR-212-5p, hsa-miR-512-3p, hsa-miR-320a-3p, hsa-miR-146a-3p, hsa-miR-1244, hsa-miR-486-3p, hsa-miR-3129-5p, hsa-miR-548c-3p, hsa-miR-382-5p, hsa-miR-452-3p, hsa-miR-216a-3p, hsa-miR-199b-3p,
hsa-miR-195-3p, hsa-miR-6835-3p, hsa-miR-100-3p, hsa-miR-373-3p, hsa-miR-4284, hsa-miR-196a-3p, hsa-miR-124-3p, hsa-miR-4735-5p, hsa-miR-154-3p, hsa-miR-30b-3p, hsa-miR-556-3p, hsa-miR-532-3p, hsa-miR-146b-3p, hsa-miR-190a-5p, hsa-miR-338-3p, hsa-miR-30e-3p, hsa-miR-3145-3p, hsa-miR-4500, hsa-miR-142-3p, hsa-miR-23a-3p, hsa-miR-568, hsa-miR-4429, hsa-miR-500b-5p, hsa-miR-10b-3p, hsa-miR-410-3p,
hsa-miR-569, hsa-miR-20b-3p, hsa-miR-92a-1-5p, hsa-miR-5688, hsa-miR-3174, hsa-miR-4458, hsa-miR-616-3p, hsa-miR-320b, hsa-miR-302a-3p, hsa-miR-4262, hsa-miR-302b-3p, hsa-miR-129-2-3p, hsa-miR-548k, hsa-miR-192-3p, hsa-miR-320d, hsa-miR-26a-1-3p, hsa-miR-582-3p, hsa-miR-3133, hsa-miR-30a-3p, hsa-miR-660-5p, hsa-miR-7-2-3p, hsa-miR-548x-3p, hsa-miR-4770, hsa-miR-320c, hsa-miR-519c-3p,
hsa-miR-219a-1-3p, hsa-miR-30c-1-3p, hsa-miR-380-3p, hsa-miR-520c-3p, hsa-miR-26b-3p, hsa-miR-194-5p, hsa-miR-1185-5p, hsa-miR-371a-3p, hsa-miR-519d-3p, hsa-miR-9-3p, hsa-miR-451a, hsa-miR-10a-3p, hsa-miR-4318, hsa-miR-329-3p, hsa-miR-4307, hsa-miR-19a-3p, hsa-miR-495-3p, hsa-miR-143-3p, hsa-miR-186-3p, hsa-miR-561-3p, hsa-miR-25-3p, hsa-miR-376a-3p, hsa-miR-362-3p, hsa-miR-577, hsa-miR-1224-3p,
hsa-miR-208a-3p, hsa-miR-23b-3p, hsa-miR-525-3p, hsa-miR-4255, hsa-miR-134-5p, hsa-miR-1245a, hsa-miR-520f-3p, hsa-miR-106b-3p, hsa-miR-483-3p, hsa-miR-139-3p, hsa-miR-409-5p, hsa-miR-103a-2-5p, hsa-miR-16-1-3p, hsa-miR-2116-3p, hsa-miR-372-3p, hsa-miR-132-3p, hsa-miR-16-2-3p, hsa-miR-548b-3p, hsa-miR-196b-3p, hsa-miR-363-5p, hsa-miR-423-5p
